# GOBP_PEPTIDYL_PROLINE_HYDROXYLATION_TO_4_HYDROXY_L_PROLINE

Organism: Mus musculus
Source: MSigDB 2026.2.Mm, GO biological process

peptidyl-proline hydroxylation to 4-hydroxy-L-proline

Members (7):
Egln2, Ero1a, Ero1b, P4ha1, P4ha2, P4hb, Prdx4

Exact source: GO:0018401
